16488994-SuppTable1a
Homo sapiens, Harmonizome dataset GeneSigDB Published Gene Signatures

Study: PMID:16488994
Link: http://genesigdb.org/genesigdb/signaturedetail.jsp?signatureId=16488994-SuppTable1a
Set type: PubMedID
Association: gene-PubMedID associations by PubMedID of publication reporting gene signature
Measurement: association by data aggregation

Genes (474):
ABLIM1, ACKR2, ACKR3, ACKR5, ACTR2, ACTR3, ACVRL1, ADCY2, ADCY4, ADCY7, ADCY8, ADCY9, ADGRG1, ADORA1, ADORA2B, ADRB2, AKAP12, ALCAM, AMOT, ANAPC1, ANAPC11, ANK1, ANXA8, AOC3, AP3B1,
APLP2, ARF4, ARF6, ARHGEF28, ARL4A, ARL6, ARRB1, ATF6, ATP1A2, AVPI1, BCAP29, BCL2A1, BIRC3, BMP4, BMP6, BMPR2, BMX, BNIP2, BRCA1, BTG1, BTRC, BUB1, C1QA, C3AR1, CA8,
CAMK2D, CASP3, CCKAR, CCL17, CCL2, CCL21, CCL3, CCN2, CCN3, CCND1, CCNJ, CCR5, CD14, CD44, CD47, CD74, CD93, CDC20, CDC23, CDC42SE1, CDCA7, CDH5, CDK1, CDK2, CDK4,
CDK8, CDKN1C, CEBPA, CELSR1, CETN2, CFD, CFH, CHAF1B, CHRNB1, CHST2, CIDEB, CIDEC, CLDN5, CLIC3, CLTC, CLU, CMTM6, CMTM8, CNTN1, COL13A1, COL15A1, COL17A1, COL1A1, COL4A5, CPXM1,
CRADD, CRB3, CRCP, CRIP2, CSF1, CSF2, CSNK1E, CTNND1, CXCL1, CXCL12, CXCL2, CYTH3, DAB2, DAD1, DAP, DDR2, DDX41, DHCR24, DHH, DKK3, DPF2, DPT, DRC4, DSG2, DTX1,
DUSP1, ECT2, EDN1, EFNB1, EFS, EGFR, EGR1, EGR2, ELK3, EMP1, ENAH, ENG, ENTPD1, EPAS1, EPB41, EPB41L2, EPHA2, EPHA4, EPHX1, ERBB3, EREG, ETS2, F5, F7, FAS,
FBLN2, FBXW2, FBXW4, FECH, FER, FERMT2, FGF18, FGF7, FGFR1, FGFR2, FGFR4, FHIT, FHL1, FLT1, FLT4, FOXJ1, FRK, FYN, FZD4, G0S2, GAB1, GADD45A, GADD45B, GAP43, GDNF,
GFRA1, GGT5, GJA1, GJA4, GJB1, GJB2, GJB3, GJC1, GLCE, GNA11, GNA14, GNAI1, GNAI2, GNAS-AS1, GNB5, GNG11, GNG2, GP5, GPAM, GPLD1, GRB7, GRIA1, GRK5, GSPT2, GUCY1B1,
HAX1, HFE, HGF, HHEX, HIF1A, HLA-DMA, HLA-DMB, HLA-DQA1, HLA-DQB1, HLA-DRA, HLA-DRB5, HOMER3, HP, HSPA2, HSPA9, HTRA1, HTRA2, HUS1, ICAM2, IFI16, IFI30, IFI35, IFITM3, IFRD2, IGF1,
IGFBP2, IGFBP4, IGFBP5, IGFBP6, IKBKG, IL11RA, IL1A, IL1RN, IL6R, IL6ST, IL7R, ILK, INCENP, IQGAP1, ITGA3, ITGA7, ITGAE, ITGAX, ITGB5, ITPKB, JUN, JUNB, JUP, KCNH2, KCNK2,
KDR, KIFAP3, KIT, KITLG, KLF6, KRAS, KRT8, LAMA2, LAMA4, LAMB1, LAMB3, LAMC2, LBP, LCP1, LEPR, LNX1, LPAR1, LRBA, LRP1, LRP2, LTBP4, LYVE1, LYZ, MACF1, MAFK,
MAOA, MAP3K6, MAPRE1, MBP, MCAM, MITF, MNAT1, MPDZ, MRAS, MTHFS, MYB, MYC, MYCL, MYDGF, MYO6, MYO7A, NAA80, NAALAD2, NBL1, NDE1, NDN, NFKB2, NFKBIA, NHERF2, NHSL3,
NKIRAS1, NOTCH1, NOTCH3, NPY1R, NPY2R, NR2F1, NR2F6, NRBP1, NRGN, NT5DC2, NUMB, OGFR, OMD, P2RY1, PALM, PAQR7, PCDHA1, PCLO, PCSK5, PDE7A, PDE8A, PDE9A, PDGFA, PDGFRA, PDLIM3,
PEA15, PES1, PGAP2, PKD2, PKP4, PLA2G1B, PLAA, PLP1, PLPP1, PMP22, PON1, PPP2R5C, PRKCE, PRKCH, PROCR, PROM1, PROS1, PSME1, PTGER4, PTGFR, PTGIR, PTPRB, PTPRD, PTPRE, PTPRF,
PTPRU, PTPRZ1, PVR, QARS, RAB12, RAB20, RAB23, RAB28, RAB34, RAB6A, RAB9A, RAC1, RAD50, RAD51, RALA, RAMP1, RAMP2, RAN, RAPGEF4, RARRES2, RASGRF2, RASGRP2, RASSF1, RB1, RECK,
RELN, RGS10, RGS2, RGS4, RHOB, RHOD, RHOQ, RHOU, RIT1, ROBO1, ROGDI, ROS1, RPS6KA2, RRAS, RSU1, RTKN, S100A8, S1PR3, S1PR4, SCARB2, SDCBP, SEMA3A, SEPTIN5, SERPING1, SESN1,
SH3BP5, SHC1, SIPA1, SIRPA, SIVA1, SMAD6, SMAD7, SMC3, SMC4, SNAPIN, SNORD95, SNX2, SNX4, SNX5, SOCS2, SORBS3, SPA17, SPHK1, SPP1, SPRED2, SPTBN1, SSPN, SSX2IP, STAB1, STMN1,
STMN2, STRBP, SYNJ2BP, TANK, TBX2, TBX3, TEK, TFPI2, TGFB1, TGFB1I1, TGFB2, TGFB3, TGFBR1, THBD, TIE1, TLE3, TLE5, TNFRSF1A, TNFRSF1B, TNFSF10, TNFSF11, TNFSF12, TNFSF9, TNS2, TNXB,
TOLLIP, TOP2A, TP53, TRAF1, TRAF4, TRDMT1, TYRO3, UHRF1, UNC119, UNC5C, VAMP2, VASP, VCAN, VCL, VEGFC, VEGFD, VTN, VWF, WDR1, WNT11, WNT3A, ZMAT3, ZMYND11, ZNF106
